# glutathione transmembrane import into vacuole

Organism: Schizosaccharomyces pombe
Source: Gene Ontology annotations
Aspect: biological process
Evidence codes: IMP mutant phenotype

The directed movement of glutathione into the vacuole across the vacuolar membrane.

Genes annotated directly (3):
- abc2 (ATP-binding cassette glutathione S-conjugate transporter Abc2): involved in, IMP PMID:16849797; IMP PMID:20937798
- abc4 (vacuolar phytochelatin and glutathione S-conjugate ABC family transmembrane transporter Abc4): involved in, IMP PMID:16849797
- hmt1 (vacuolar phytochelatin and glutathione S-conjugate ABC family transmembrane transporter Hmt1): involved in, IMP PMID:20937798

Identifier: GO:0071996
Synonyms: glutathione transport into vacuole
Parent terms: is a vacuolar transmembrane transport; is a glutathione transmembrane transport
